Organism: Homo sapiens
Source: KEA3, PhosphoNetworks.rawKSI library
Content: substrates found on protein microarrays (PhosphoNetworks)

Substrates (178):
ABI2, ACAP2, ANXA11, ARIH2, ARMC6, ASAP2, ASAP3, ASCC1, ASPSCR1, BAX, BCL3, BFAR, CAMK1D, CAMKK1, CARHSP1, CBL, CDK2AP1, CENPS, CHGB, CPTP, CSDC2, CSDE1, CSRP1, CSRP3, CTBP1,
CTTN, CXXC1, DAZAP1, DDX19B, DDX25, DDX4, DNAJB2, EIF4A3, EIF4B, EIF4ENIF1, ELAVL2, EP400, ERCC6L, ERF, ETF1, ETS1, ETV4, EXOSC5, EXOSC7, EZH1, FAAP24, FAM110D, FIP1L1, FOXF1, FOXN2,
FOXN3, GAPDH, GPBP1, GPBP1L1, GRHPR, HIF1AN, HLCS, HNRNPH3, HNRNPK, HOXC6, HOXC8, HSFX1, HSPA2, ID4, IRF3, IRF5, KCNIP2, KDM4C, KDM5D, KHDRBS1, KHDRBS2, KHDRBS3, KHNYN, KLHL29, LARP4,
LAS1L, LIG1, LRRFIP1, MAGEA9, MAGEB1, MBNL3, MCM7, MDM4, MED15, MIS18BP1, MLX, MTA1, NAP1L3, NCBP2, NDUFB4, NDUFS3, NECAB1, NEK3, NEUROD1, NFATC3, NFATC4, NOL7, NUCLEOLIN, NUP107, NUP133,
NUP35, ORC1, ORC4, OTUD7B, PAGE4, PBX2, PDCD2, PDCD5, PDS5A, PHB2, PITX1, PKM, PKNOX1, POLD4, POLR1C, POLR2J2, PPP1R13L, PPP2R5A, PRDX1, PRKAR1A, PSMC3, QKI, RABL3, RBBP9, RNF114,
RPA2, RPA4, RSBN1, RUVBL1, RUVBL2, SARS1, SF1, SF3A3, SF3B1, SHC3, SMAD4, SMARCC2, SNUPN, SOX10, SPAG7, SRA1, SSBP4, SSX2, SSX3, SSX4, STON1, TAF6, TBC1D10B, TDP2, TEAD3,
TFDP1, TRIM26, TRIP10, TULP1, TXN, UBB, UBE2K, UBTD2, UBXN1, UPK3A, UQCRB, VHL, WDR45B, WDR83, XPO1, XRCC1, XRCC4, ZBED1, ZBTB44, ZC3H7A, ZDHHC5, ZIC4, ZMYM3, ZNF184, ZNF221,
ZNF414, ZNF428, ZNF606

Kinase: CDK4 (cyclin dependent kinase 4)
